Organism: Pseudomonas aeruginosa PAO1
Source: Gene Ontology annotations
Aspect: molecular function
Evidence codes: IBA biological aspect of ancestor; IEA electronic annotation

Genes annotated directly (1):
- hemC (porphobilinogen deaminase): enables, IEA; IBA

GO term: hydroxymethylbilane synthase activity
Catalysis of the reaction: H2O + 4 porphobilinogen = hydroxymethylbilane + 4 NH4.
Identifier: GO:0004418
Parent terms: is a transferase activity, transferring alkyl or aryl (other than methyl) groups
